proacrosomal vesicle fusion
Gallus gallus, Gene Ontology annotations

Fusion of the membrane of proacrosomal vesicle with the membrane of another proacrosomal vesicle to form the acrosome.

Identifier: GO:0120211
Parent terms: is a vesicle fusion; part of acrosome assembly
Aspect: biological process
Evidence codes: IEA electronic annotation

Genes annotated directly (1):
- SOX30 (SRY-box 30): involved in, IEA
